Organism: Canis lupus familiaris
Source: Gene Ontology annotations
Aspect: biological process
Evidence codes: IBA biological aspect of ancestor; IEA electronic annotation

Genes annotated directly (3):
- CD19 (CD19 molecule): involved in, IEA
- GCSAM (germinal center associated signaling and motility): involved in, IEA; IBA
- GCSAML (germinal center associated signaling and motility like): involved in, IEA

Further genes annotated to more specific terms (7):
CD22 CD5 CD72 GPS2 NFAM1 PRKCH STAP1

GO term: regulation of B cell receptor signaling pathway
Any process that modulates the frequency, rate or extent of signaling pathways initiated by the cross-linking of an antigen receptor on a B cell.
Identifier: GO:0050855
Synonyms: regulation of B cell receptor signalling pathway; regulation of B lymphocyte receptor signaling pathway; regulation of B lymphocyte receptor signalling pathway; regulation of B-cell receptor signaling pathway; regulation of B-cell receptor signalling pathway; regulation of B-lymphocyte receptor signaling pathway
Parent terms: is a regulation of antigen receptor-mediated signaling pathway
Regulates: regulates B cell receptor signaling pathway
Child terms with annotated genes: negative regulation of B cell receptor signaling pathway (4); positive regulation of B cell receptor signaling pathway (3)
